Organism: Rattus norvegicus
Source: Rat Genome Database disease ontology annotations
Evidence codes: ISO sequence orthology

Genes annotated directly (11):
- Acta2 (actin alpha 2, smooth muscle): ISO from CTD PMID:22879914
- Casp3 (caspase 3): ISO from CTD PMID:22879914
- Commd1 (copper metabolism domain containing 1): ISO from CTD PMID:22879914
- Hgf (hepatocyte growth factor): ISO from CTD PMID:22879914
- Krt19 (keratin 19): ISO from CTD PMID:22879914
- Krt7 (keratin 7): ISO from CTD PMID:22879914
- Met (MET proto-oncogene, receptor tyrosine kinase): ISO from CTD PMID:22879914
- Mki67 (marker of proliferation Ki-67): ISO from CTD PMID:22879914
- Smad2 (SMAD family member 2): ISO from CTD PMID:22879914
- Stat3 (signal transducer and activator of transcription 3): ISO from CTD PMID:22879914
- Tgfb1 (transforming growth factor, beta 1): ISO from CTD PMID:22879914

Disease: Copper-Overload Cirrhosis
Identifier: DOID:9006395
Parent terms: is a Wilson disease
